NEK3 (NIMA related kinase 3)
Homo sapiens, KEA3, HIPPIE library

Content: binding partners from HIPPIE

Interacting proteins (11):
- BPGM (bisphosphoglycerate mutase)
- CDCA8 (cell division cycle associated 8)
- CDK13 (cyclin dependent kinase 13)
- CPNE2 (copine 2)
- HDAC6 (histone deacetylase 6)
- KATNB1 (katanin regulatory subunit B1)
- PRLR (prolactin receptor)
- TNFSF8 (TNF superfamily member 8)
- VAV1 (vav guanine nucleotide exchange factor 1)
- VAV2 (vav guanine nucleotide exchange factor 2)
- VSIG4 (V-set and immunoglobulin domain containing 4)
